temporal cortex association area
Mus musculus, Alliance of Genome Resources curated wild-type expression

Identifier: EMAPA:35852
Parent terms: part of temporal lobe
Aspect: anatomical structure

Genes expressed here (3):
- Elmo2 (engulfment and cell motility 2): (TS28, RNA in situ) PMID:31521773
- Elmo1 (engulfment and cell motility 1): (TS28, RNA in situ) PMID:31521773
- Elmo3 (engulfment and cell motility 3): (TS28, RNA in situ) PMID:31521773
